GO term: neural tube patterning
Species: Mus musculus
Database: Gene Ontology annotations
Description: The regionalization process that regulates the coordinated growth that establishes the non-random spatial arrangement of the neural tube.
Identifier: GO:0021532
Parent terms: is a regionalization; part of neural tube development
Child terms with annotated genes: rostrocaudal neural tube patterning (14); dorsal/ventral neural tube patterning (20)
Aspect: biological process
Evidence codes: IEA electronic annotation; IGI genetic interaction; IMP mutant phenotype; ISO sequence orthology

Genes annotated directly (9):
- Dzip1l (DAZ interacting protein 1-like): acts upstream of or within, IGI with Tbc1d32 PMID:29487109
- Ift54 (intraflagellar transport 54): acts upstream of or within, IMP (occurs in embryo) PMID:21945076
- Arl13b (ADP-ribosylation factor-like 13B): involved in, IMP PMID:23014696
- Tbc1d32 (TBC1 domain family, member 32): acts upstream of or within, IGI with Dzip1l PMID:29487109
- Dsp (desmoplakin): involved in, IMP PMID:11222147
- Ptch1 (patched 1): involved in, IEA; ISO
- Rpgrip1l (Rpgrip1-like): acts upstream of or within, IMP (occurs in neural tube) PMID:17553904
- Tmem107 (transmembrane protein 107): involved in, IMP PMID:22698544
- Ift140 (intraflagellar transport 140): acts upstream of or within, IMP (occurs in neural tube) PMID:24009529

Further genes annotated to more specific terms (32):
Atp6ap2, Bmi1, Bmp4, En1, Fgf8, Fkbp8, Foxa1, Foxa2, Gas1, Gbx2, Gli2, Gsc, Hes1, Hes3, Kdm2b, Kif3a, Lrp6, Mnx1, Pax6, Pax7, Psen1, Psen2, Rab23, Rnf220, Shh,
Smo, Sox17, Ssbp3, Tctn1, Tulp3, Wnt1, Wnt3a
